Organism: Mus musculus
Source: Gene Ontology annotations
Aspect: biological process
Evidence codes: IBA biological aspect of ancestor; IDA direct assay; IEA electronic annotation; IMP mutant phenotype; ISO sequence orthology; ISS sequence or structural similarity

Genes annotated directly (8):
- Slc39a14 (solute carrier family 39 (zinc transporter), member 14): involved in, ISS; IBA; IEA; ISO
- Slc39a8 (solute carrier family 39 (metal ion transporter), member 8): involved in, IDA PMID:18037372; IMP PMID:29337306; IMP PMID:30015240; IBA; 2 more
- Slc39a11 (solute carrier family 39 (metal ion transporter), member 11): involved in, IMP PMID:23643525; IBA
- Slc39a6 (solute carrier family 39 (metal ion transporter), member 6): involved in, ISS; IBA; IEA; ISO
- Slc39a10 (solute carrier family 39 (zinc transporter), member 10): acts upstream of or within, IMP PMID:25074913 | involved in, IBA
- Slc30a5 (solute carrier family 30 (zinc transporter), member 5): involved in, ISO
- Slc30a8 (solute carrier family 30 (zinc transporter), member 8): involved in, ISO; IEA
- Slc39a12 (solute carrier family 39 (zinc transporter), member 12): acts upstream of or within, IDA PMID:23716681 | involved in, IMP PMID:35065654; IBA

Genes annotated directly: involved in, IBA (5):
- Slc39a1 (solute carrier family 39 (zinc transporter), member 1)
- Slc39a2 (solute carrier family 39 (zinc transporter), member 2)
- Slc39a3 (solute carrier family 39 (zinc transporter), member 3)
- Slc39a4 (solute carrier family 39 (zinc transporter), member 4)
- Slc39a5 (solute carrier family 39 (metal ion transporter), member 5)

GO term: zinc ion import across plasma membrane
The directed movement of zinc(2+) ions from outside of a cell, across the plasma membrane and into the cytosol.
Identifier: GO:0071578
Synonyms: zinc II ion plasma membrane import; zinc II ion transmembrane import; zinc import; zinc ion import into cell; zinc uptake
Parent terms: is a zinc ion transmembrane transport; is a inorganic cation import across plasma membrane
